monoatomic anion transmembrane transport
Aspergillus nidulans FGSC A4, Gene Ontology annotations

The process in which a monoatomic anion is transported across a membrane. Monatomic anions (also called simple anions) are negatively charged ions consisting of exactly one atom.

Identifier: GO:0098656
Synonyms: anion transmembrane transport
Parent terms: is a monoatomic anion transport; is a monoatomic ion transmembrane transport
Child terms with annotated genes: chloride transmembrane transport (7); fluoride transmembrane transport (1)
Aspect: biological process
Evidence codes: IEA electronic annotation

Genes annotated directly (3):
- ANIA_02251 (protein BEST1): involved in, IEA
- ANIA_04402 (porin): involved in, IEA
- ANIA_06909 (protein BEST2): involved in, IEA

Further genes annotated to more specific terms (6):
ANIA_02132, ANIA_02308, ANIA_02730, ANIA_04478, ANIA_06107, ANIA_06311
